Curated Gene Ontology annotations of one organism
Evidence codes: EXP inferred from experiment; IC inferred by curator; IDA direct assay; IEP expression pattern; IMP mutant phenotype; IPI physical interaction; ISS sequence or structural similarity

(R,R)-butanediol dehydrogenase activity (molecular function, GO:0000721)
- budC ((R,R)-butanediol dehydrogenase): enables, EXP PMID:33763825

ATP hydrolysis activity (molecular function, GO:0016887)
- priA (Replication restart protein PriA): enables, EXP PMID:21861872; enables, EXP PMID:23193948

ATPase activator activity (molecular function, GO:0001671)
- priB (Replication restart protein PriB): enables, IDA PMID:21861872

ATPase binding (molecular function, GO:0051117)
- priB: enables, IPI with UniProtKB:Q5F6V8 PMID:21861872

DNA-binding transcription activator activity (molecular function, GO:0001216)
- fur (Ferric uptake regulation protein): enables, IPI with RefSeq:NC_002946.2 PMID:22287521; enables, IPI with RefSeq:NC_002946.2 PMID:8759870; enables, EXP PMID:24811061
- NGO_0542 (Cation uptake regulator): enables, IEP PMID:19854902

DNA-binding transcription repressor activity (molecular function, GO:0001217)
- fur: enables, EXP PMID:24811061
- NGO_0542: enables, IEP PMID:19854902

GDP binding (molecular function, GO:0019003)
- obg (GTPase Obg): enables, IDA PMID:26122105

GTP binding (molecular function, GO:0005525)
- obg: enables, IDA PMID:26122105

GTPase activity (molecular function, GO:0003924)
- obg: enables, IDA PMID:26122105

NAD+ binding (molecular function, GO:0070403)
- NGO_0779 (Homoserine dehydrogenase): enables, ISS

chorismate mutase activity (molecular function, GO:0004106)
- pheA (Bifunctional chorismate mutase/prephenate dehydratase): enables, ISS

diacetyl reductase ((S)-acetoin forming) (NAD+) activity (molecular function, GO:0052588)
- budC: enables, EXP PMID:33763825

double-stranded DNA binding (molecular function, GO:0003690)
- priB: enables, IDA PMID:21861872

homoserine dehydrogenase activity (molecular function, GO:0004412)
- NGO_0779: enables, ISS

metallocarboxypeptidase activity (molecular function, GO:0004181)
- mpg (DD-carboxypeptidase/endopeptidase Mpg): enables, IDA PMID:22334697

metalloendopeptidase activity (molecular function, GO:0004222)
- mpg: enables, IDA PMID:22334697

peptidoglycan glycosyltransferase activity (molecular function, GO:0008955)
- mrcA (Penicillin-binding protein 1A): enables, ISS

prephenate dehydratase activity (molecular function, GO:0004664)
- pheA: enables, ISS

protein binding (molecular function, GO:0005515)
- fitB (Toxin FitB): enables, IPI with UniProtKB:Q5F881 PMID:16982615
- priB: enables, IPI with UniProtKB:Q5F6V8 PMID:21861872; enables, IPI with UniProtKB:Q5F6V8 PMID:19906704
- fitA (Antitoxin FitA): enables, IPI with UniProtKB:Q5F882 PMID:16982615
- priA: enables, IPI with UniProtKB:Q5F924 PMID:21861872; enables, IPI with UniProtKB:Q5F924 PMID:19906704

protein homodimerization activity (molecular function, GO:0042803)
- priB: enables, IDA PMID:19906704
- fitA: enables, IDA PMID:16156663

ribosome binding (molecular function, GO:0043022)
- obg: enables, IDA PMID:26122105

sequence-specific DNA binding (molecular function, GO:0043565)
- fitA: enables, IDA PMID:16156663
- fur: enables, IMP PMID:12081969

serine-type D-Ala-D-Ala carboxypeptidase activity (molecular function, GO:0009002)
- mrcA: enables, ISS

single-stranded DNA binding (molecular function, GO:0003697)
- priB: enables, IDA PMID:21861872; enables, IDA PMID:19906704

transcription cis-regulatory region binding (molecular function, GO:0000976)
- fur: enables, IPI with RefSeq:NC_002946.2 PMID:22287521; enables, IPI with RefSeq:NC_002946.2 PMID:8759870; enables, EXP PMID:24811061
- NGO_0542: enables, IEP PMID:19854902

zinc ion binding (molecular function, GO:0008270)
- mpg: enables, ISS

cell outer membrane (cellular component, GO:0009279)
- mpg: located in, ISS

cytoplasm (cellular component, GO:0005737)
- obg: located in, IDA PMID:26122105
- pheA: located in, ISS

periplasmic space (cellular component, GO:0042597)
- tfpC (Type IV pilus assembly protein C): located in, IC PMID:33109763

plasma membrane (cellular component, GO:0005886)
- NGO_0425 (Ancillary SecYEG translocon subunit): located in, ISS

pre-primosome complex (cellular component, GO:1990099)
- priB: part of, ISS

protein-DNA complex (cellular component, GO:0032993)
- fur: part of, IPI with RefSeq:NC_002946.2 PMID:22287521; part of, IPI with RefSeq:NC_002946.2 PMID:8759870; part of, IMP PMID:12081969
- NGO_0542: part of, IEP PMID:19854902

DNA import into cell involved in transformation (biological process, GO:0009290)
- mpg: involved in, IMP PMID:23839218
- tfpC: involved in, IMP PMID:33109763

L-methionine biosynthetic process (biological process, GO:0071265)
- NGO_0779: involved in, ISS

L-threonine biosynthetic process (biological process, GO:0009088)
- NGO_0779: involved in, ISS

cellular response to antibiotic (biological process, GO:0071236)
- mpg: involved in, IMP PMID:22334697

cellular response to hydrogen peroxide (biological process, GO:0070301)
- mpg: involved in, IMP PMID:16194237

cellular response to iron ion (biological process, GO:0071281)
- NGO_0904 (Cysteine-rich domain-containing protein): involved in, EXP PMID:22287521
- NGO_1738 (NADH:ubiquinone oxidoreductase subunit M): involved in, EXP PMID:24811061
- nuoA (NADH-quinone oxidoreductase subunit A): involved in, EXP PMID:22287521
- sstT (Serine/threonine transporter SstT): involved in, EXP PMID:24811061
- NGO_0217 (Iron ABC transporter substrate-binding protein): involved in, EXP PMID:8759870
- rho (Transcription termination factor Rho): involved in, EXP PMID:22287521
- NGO_0794 (Bacterioferritin): involved in, EXP PMID:22287521
- NGO_1317 (ISXO2-like transposase domain-containing protein): involved in, EXP PMID:22287521
- NGO_0641 (site-specific DNA-methyltransferase (adenine-specific)): involved in, EXP PMID:24811061
- rpoB (DNA-directed RNA polymerase subunit beta): involved in, EXP PMID:22287521
- panB (3-methyl-2-oxobutanoate hydroxymethyltransferase): involved in, EXP PMID:24811061
- NGO_0233 (Porin opacity type domain-containing protein): involved in, EXP PMID:22287521
- uvrA (UvrABC system protein A): involved in, EXP PMID:22287521

cellular response to reactive oxygen species (biological process, GO:0034614)
- mpg: involved in, IMP PMID:19290914

establishment of competence for transformation (biological process, GO:0030420)
- tfpC: involved in, IMP PMID:33109763

migration in host (biological process, GO:0044001)
- fitB: involved in, IMP PMID:10639460
- fitA: involved in, IMP PMID:10639460

negative regulation of ATP-dependent activity (biological process, GO:0032780)
- recX (Regulatory protein RecX): involved in, IDA PMID:20851893; involved in, IMP PMID:20851893

negative regulation of DNA-templated transcription (biological process, GO:0045892)
- fur: involved in, EXP PMID:24811061

peptidoglycan catabolic process (biological process, GO:0009253)
- mpg: involved in, IDA PMID:23839218

peptidoglycan-based cell wall organization (biological process, GO:0031504)
- mpg: involved in, IDA PMID:23839218

positive regulation of DNA-templated transcription (biological process, GO:0045893)
- fur: involved in, EXP PMID:8759870; involved in, EXP PMID:22287521; involved in, EXP PMID:24811061

positive regulation of type IV pilus biogenesis (biological process, GO:1903658)
- mpg: involved in, IMP PMID:23839218

symbiont-mediated disruption of host neutrophil extracellular traps (biological process, GO:0141144)
- NGO_0969 (TNase-like domain-containing protein): involved in, EXP PMID:25605868

type IV pilus assembly (biological process, GO:0043683)
- tfpC: involved in, IMP PMID:33109763

Organism: Neisseria gonorrhoeae FA 1090
